Transcription factor: Carm1 (coactivator-associated arginine methyltransferase 1)
Species: Mus musculus
Database: TFLink, small- and large-scale evidence

Targets (111):
4930503B20Rik, Adamts1, Adck2, Aif1l, Ak1, Angel1, Aprt, Arhgap10, Arhgef4, Arl8a, Aspm, Atp5mg, Atp6ap1l, Blmh, Cdk4, Cep170, Cntrl, Col13a1, Col16a1, Commd5, Cox6a1, Csrnp3, Ctbp2, Cuedc2, Cyp19a1,
Dab2ip, Dcaf12, Dctn1, Dnajc14, Echs1, Eef1akmt1, Eno1, Enoph1, Entpd6, Erc1, Erlin2, Fam193a, Fcmr, Gamt, Gsdmc, Gstt1, Hdac9, Hes6, Hnrnpdl, Irag2, Irf3, Iscu, Kcnj16, Klk5, Kntc1,
Man2c1, Map3k8, Mark2, Meig1, Mfng, Mgat1, Mia2, Mt1, Mtdh, Mtss2, Myt1, Ndufaf3, Ndufb5, Nfatc2, Nsd2, Nup42, Or5ac15, Pdzrn4, Peak1, Phb1, Phldb1, Pipox, Pold4, Ptpa, Rab18,
Rbm25, Reln, Rmnd1, Rnf122, Rsad2, Rsrc2, Rttn, S100pbp, Sart3, Sdccag8, Sec11a, Sez6l, She, Slc25a17, Slc25a25, Slc30a1, Spmip7, Tceanc, Tdrd6, Tle1, Tmc4, Tmc6, Tmem176a, Tmem176b, Tns1,
Toe1, Tomm22, Trip10, Ubxn4, Usp46, Usp53, Wdr27, Yars1, Zbtb3, Zfp106, Zfp329
